Organism: Homo sapiens
Source: ChEA3 tissue library, hematopoietic
Content: genes co-expressed with the factor in samples of this tissue

Co-expressed genes (300):
KRTAP5-9, OR2M2, RHBDF1, RPL36AP13, AC005722.4, ZNF75D, INHCAP, TSPAN6, GARNL3, TXNP2, TMEM14EP, CIPC, RP11-566K19.5, RP11-345P4.6, COP1, RP11-346D6.4, ZFP1, SAT1, GPRASP1, ZNF565, PTK2, RP13-210D15.8, RPL23AP35, OR2R1P, ABLIM2,
PPFIA4, RP11-310H4.6, ARMCX5, ANKRD35, RP11-745A24.1, CYP2T1P, RP13-492C18.2, SCAF8, HNRNPA1P31, PLAC8L1, RP5-1107A17.2, ACP2, PHETA1, OR3D1P, HAND1, ACTC1, CRK, BAMBI, TDO2, CST2, CST1, NANOS3, HAPLN1, LIN28A, EGFLAM,
MFAP2, SLCO2A1, PODXL, VMA22, SOX17, CDS2, AK4P1, RPRM, FLRT3, SALL1, MYL7, VWA5A, CLDN6, OR1J1, KRT8, RP11-767L7.1, NCOA7, FTH1P2, PRTG, EVX1, GOLGA6L7, SP6, COL11A1, ISCA1P6, DIO3,
NKX1-2, FSAF1, ITLN2, TRABD2B, FBN2, BMP4, KRT16P2, PITX2, KRT18, APLNR, OR7E101P, AHRR, ZNF763, KRT16P1, SYTL5, FLVCR2, CST4, NES, TENM3, SFRP2, COL4A6, NLRX1, RSPO2, CDX2, COL26A1,
RAB15, GJA1, MATN3, CFC1B, FTH1P15, ARL17B, BAIAP2L2, SP5, ISM1, TTBK2, LRRN1, RP11-544A12.5, FREM2, CCKBR, IRS4, CCDC174, KRT16P3, SLC39A2, GATA4, PDE3B, EIF2S2P4, FSHR, LIN28B, SHISA6, SPRY4,
OR5H5P, NTS, SLC38A12, ZIC3, LYPD6, CMAHP, RP11-110J1.2, HMGA1P3, SLC18B1, BORCS7, MAGIX, PRR9, FASTKD5, RINT1, AKIRIN1, SLC35A1, FBLN2, TEAD2, PEG10, RSPO3, ALPK3, ARHGAP40, SLC10A3, ZNF80, USP11,
GATA6, FGF19, LHX1, ZNF583, FLT1, LAMA1, AP1S1, GS1-114I9.3, VSTM2B, ZNF697, TMEM234, ANO4, RASGEF1B, GLI3, HADHB, CDH12P2, KPNA6, GPRC5B, AC018865.5, GJA5, GPR37, DOCK5, SSBP3, ANKRD1, WLS,
SIPA1L2, OR7E2P, CSMD3, EFS, CRIPTO, TBXT, CD33, CGNL1, GPR21, LZTS1, SMAD6, TIMM44, GSTA2, SSX5, RP11-927P21.8, IGF2BP1, MTND1P4, FBXO46, RP3-455H14.1, MMD, MTND1P3, FIBIN, NDUFAF1, TCEAL5, CALCR,
FSCN1, RP11-359E7.3, DAB2IP, CSDE1, MAGEB17, DGKK, VANGL2, TUBB2B, HABP4, AP1G2, NLGN4X, SLC7A8, TP53BP1, RTN3, HNRNPA0, SRP9P1, KDR, EPHB2, TECPR2, MSX2, CNTNAP2, CTNND1, COL4A1, MCHR1, RHOBTB3,
COL18A1, CACNA2D2, CNOT8, HHEX, SERPINH1, SOX9, RIPK2, CDH2, DCAF8, MMP15, TMBIM1, COL5A2, SHISA3, SYN3, SLC30A7, SEPTIN10, ADAMTS12, IL17RD, KLHL4, NPAT, MTND1P8, LEFTY1, DOK4, DDIT3, FBN3,
PRRC2C, GSTM2, CAPN8, ATP12A, CAMSAP3, GJB6, SYNDIG1L, BMP2, NPEPPS, RBM4B, HAS2, P3H2, KRT8P36, MYO3A, ADGB, VNN2, FRAS1, RP11-40A7.2, C14orf180, HEY2, CFC1, PTGR1, CD276, MTFR1, FBXL7,
MTND1P29, TLE3, CTD-2006C1.13, UVSSA, ANKRD23, TMEM94, LYPD8, KITLG, ACSL3, EMX1, RCOR2, ITGAV, FLAD1, ITGB1, COL5A1, TEAD1, CICP12, AMOTL2, PPP1R1C, BMPER, STAG3L4, AFDN, SUDS3P1, RHOG, ST6GALNAC3

Transcription factor: FOXF1 (forkhead box F1)
